Organism: Homo sapiens
Source: Harmonizome dataset GeneRIF Biological Term Annotations
Set type: biological term
Association: gene-biological term associations from literature-supported statements describing functions of genes
Measurement: association by literature curation

Genes (28):
- ABCB1 (ATP binding cassette subfamily B member 1)
- ABCB4 (ATP binding cassette subfamily B member 4)
- ABCG2 (ATP binding cassette subfamily G member 2 (JR blood group))
- AHR (aryl hydrocarbon receptor)
- CYP1A2 (cytochrome P450 family 1 subfamily A member 2)
- CYP24A1 (cytochrome P450 family 24 subfamily A member 1)
- CYP2B6 (cytochrome P450 family 2 subfamily B member 6)
- CYP2C8 (cytochrome P450 family 2 subfamily C member 8)
- CYP2C9 (cytochrome P450 family 2 subfamily C member 9)
- CYP3A4 (cytochrome P450 family 3 subfamily A member 4)
- CYP3A5 (cytochrome P450 family 3 subfamily A member 5)
- DYRK2 (dual specificity tyrosine phosphorylation regulated kinase 2)
- FGF19 (fibroblast growth factor 19)
- HNF4A (hepatocyte nuclear factor 4 alpha)
- NCOA1 (nuclear receptor coactivator 1)
- NCOA6 (nuclear receptor coactivator 6)
- NCOR2 (nuclear receptor corepressor 2)
- NR1I2 (nuclear receptor subfamily 1 group I member 2)
- NR1I3 (nuclear receptor subfamily 1 group I member 3)
- PPM1B (protein phosphatase, Mg2+/Mn2+ dependent 1B)
- SGK2 (serum/glucocorticoid regulated kinase 2)
- SLCO1B1 (solute carrier organic anion transporter family member 1B1)
- SLCO1B3 (solute carrier organic anion transporter family member 1B3)
- SREBF1 (sterol regulatory element binding transcription factor 1)
- TBC1D9 (TBC1 domain family member 9)
- UBR5 (ubiquitin protein ligase E3 component n-recognin 5)
- UGT1A1 (UDP glucuronosyltransferase family 1 member A1)
- YY1 (YY1 transcription factor)

Set: pregnane
